APLP2 (Homo sapiens): relations recorded in MSigDB transcription factor motif sets

APLP2 has its expression controlled by EGR1; EGR2; EGR3; EGR4; FOXO4; GCM1; RXRB; SP1; TFAP2A; TFAP2C.